# positive regulation of substance P secretion, neurotransmission

Organism: Mus musculus
Source: Gene Ontology annotations
Aspect: biological process
Evidence codes: ISO sequence orthology

Any process that activates or increases the frequency, rate or extent of substance P secretion, neurotransmission.

Genes annotated directly (1):
- Ptger4 (prostaglandin E receptor 4 (subtype EP4)): involved in, ISO

Identifier: GO:1904496
Synonyms: up regulation of substance P secretion, neurotransmission; up-regulation of substance P secretion, neurotransmission; upregulation of substance P secretion, neurotransmission
Parent terms: is a positive regulation of neurotransmitter secretion; is a positive regulation of substance P secretion; is a regulation of substance P secretion, neurotransmission
Regulates: positively regulates substance P secretion, neurotransmission
